# ABalappapp

Organism: Caenorhabditis elegans
Source: Alliance of Genome Resources curated wild-type expression

embryonic cell

Genes expressed here (3):
- egl-18 (Putative transcription factor egl-18): (Nematoda Life Stage, in situ reporter) PMID:11532911
- elt-6 (Transcription factor elt-6): (Nematoda Life Stage, in situ reporter) PMID:11532911
- hlh-34 (Helix-loop-helix 34): (comma embryo Ce, in situ reporter) PMID:34604715

Identifier: WBbt:0006003
Parent terms: is a embryonic cell
